dmbt1
Homo sapiens, Harmonizome dataset GeneRIF Biological Term Annotations

deleted in malignant brain tumors 1. Loss of sequences from human chromosome 10q has been associated with the progression of human cancers. The gene DMBT1 was originally isolated based on its deletion in a medulloblastoma cell line. DMBT1 is expressed with transcripts of 6.0, 7.5, and 8.0 kb in fetal lung and with one transcript of 8.0 kb in adult lung, although the 7.5 kb transcript has not been characterized. The DMBT1 protein is a glycoprotein containing multiple scavenger receptor cysteine-rich (SRCR) domains separated by SRCR-interspersed domains (SID). Transcript variant 2 (8.0 kb) has been shown to bind surfactant protein D independently of carbohydrate recognition. This indicates that DMBT1 may not be a classical tumor suppressor gene, but rather play a role in the interaction of tumor cells and the immune system. [provided by RefSeq, Nov 2014] (NCBI Entrez Gene Database, 1755)

Set type: biological term
Association: gene-biological term associations from literature-supported statements describing functions of genes
Measurement: association by literature curation

Genes (8):
- IL27 (interleukin 27)
- LGALS3 (galectin 3)
- RUNX3 (RUNX family transcription factor 3)
- NOD2 (nucleotide binding oligomerization domain containing 2)
- IDO1 (indoleamine 2,3-dioxygenase 1)
- TGM2 (transglutaminase 2)
- DMBT1 (deleted in malignant brain tumors 1)
- TFF2 (trefoil factor 2)
